# Pneumonia eosinophilic

Organism: Homo sapiens
Source: Enrichr library Rare Diseases AutoRIF Gene Lists
Set type: genes associated with a disease
Resource: https://amp.pharm.mssm.edu/geneshot/

Genes (116):
APCS, CXCL10, STAT6, CD86, EPO, FOXP3, RAG2, CCL4, CRP, MUC1, SIGLEC5, IL4, IL13RA1, CD44, EBP, GAL, LTB, PGD, DLST, PDGFRB, CCR8, CCL2, ITGA4, EGFR, CCL17,
CD1D, FIP1L1, IL33R, FAS, CA2, HIF1A, TLR4, CCL5, ATM, TBX21, IL13, CD1A, CXCL1, MYD88, CD80, C3, CD19, HMOX1, ACE, APC, MAL, BID, FEV, EPX, TG,
IL18, RHO, MIP, ADA, BCR, GPT, IL5, STAT4, CD14, EGF, MSC, CCL22, STAT3, AIP, CTLA4, KL, CCL11, CSF3R, POMC, IL25, CCL24, AGA, CD4, MPO, KIT,
NOS2, ACR, POSTN, CCR3, IL10, MBP, CCR2, GATA3, SRI, CD28, ICAM1, CD68, CCR4, MLN, GAN, TSLP, PDGFRA, IL17C, CD34, TLR2, EPCAM, CASP3, BAD, AHR, CXCL2,
MUC5AC, ALOX5, IL33, HP, CD69, CCL3, TGFB1, C5, HGF, CD40, ABO, MARS1, ITCH, TNF, CCL26, NPS
